Organism: Homo sapiens
Source: Harmonizome dataset GO Biological Process Annotations 2025
Set type: biological process
Association: gene-biological process associations from curated gene annotations
Measurement: association by literature curation

Genes (12):
- HMGB1 (high mobility group box 1)
- AGER (advanced glycosylation end-product specific receptor)
- TRPM4 (transient receptor potential cation channel subfamily M member 4)
- CCR2 (C-C motif chemokine receptor 2)
- WAS (WASP actin nucleation promoting factor)
- IL1B (interleukin 1 beta)
- RIPK3 (receptor interacting serine/threonine kinase 3)
- CD80 (CD80 molecule)
- FUT7 (fucosyltransferase 7)
- CLCF1 (cardiotrophin like cytokine factor 1)
- TNFRSF1B (TNF receptor superfamily member 1B)
- ZBTB1 (zinc finger and BTB domain containing 1)

Set: regulation of T cell mediated immunity
Any process that modulates the frequency, rate, or extent of T cell mediated immunity. (Gene Ontology, GO_0002709)
Link: http://amigo.geneontology.org/amigo/term/GO:0002709
